Disease: pulmonary hypertension
Species: Mus musculus
Database: Rat Genome Database disease ontology annotations
Description: A hypertension characterized by an increase of blood pressure in the pulmonary artery, pulmonary vein or pulmonary capillaries.
Identifier: DOID:6432
Synonyms: PHT
Parent terms: is a hypertension; is a lung disease
Child terms with annotated genes: persistent fetal circulation syndrome (6); primary pulmonary hypertension (31); pulmonary venoocclusive disease (10); Pulmonary Arterial Hypertension (94); Dursun Syndrome (1); Pulmonary Edema of Mountaineers (7); HUPRA Syndrome (1); Pulmonary Hypertension, Hypoxia-Induced (20)
Evidence codes: EXP inferred from experiment; IAGP association of genotype and phenotype; IDA direct assay; IEP expression pattern; IMP mutant phenotype; ISO sequence orthology

Genes annotated directly (224):
- Abca3: ISO from CTD PMID:26780485
- Ace: ISO from CTD PMID:12359135
- Ace2: ISO from CTD PMID:31931441 | treatment, ISO PMID:25225206
- Ackr5: ISO PMID:12622928
- Acvrl1: ISO PMID:17392319; ISO from CTD PMID:26540443 | disease progression, ISO PMID:20056902 | susceptibility, ISO PMID:14684682
- Adh5: IEP PMID:20431245
- Adipoq: IMP PMID:19168697
- Adm: ISO PMID:14718403
- Ager: ISO PMID:21041689
- Agt: ISO PMID:21381494
- Agtr1a (angiotensin II receptor, type 1a): onset, ISO PMID:19332265
- Ahr: ISO PMID:33836606 | ameliorates, ISO PMID:33836606
- Alas1: ISO PMID:16181105
- Alox5: ISO from CTD PMID:14726295; ISO PMID:14726295; ISO PMID:31462075; 2 more | treatment, ISO PMID:31462075
- Alox5ap: ISO PMID:8647941; ISO PMID:9445303
- Angpt1: ISO PMID:18073453
- Angpt2: ISO PMID:19712575
- Apln: ISO PMID:16263185
- Arg2: ISO from CTD PMID:24951775
- Atp2a2: ISO PMID:27144451 | treatment, ISO PMID:23804254
- Atp5f1a: treatment, ISO PMID:21396162
- Atp5pf: ISO PMID:27916219 | treatment, ISO PMID:27491388
- Atp7a: ISO from CTD PMID:24614111
- Bcl2: ISO PMID:18441466
- Bcl2l1: treatment, ISO PMID:22559233
- Bdkrb2: ISO PMID:15878794
- Birc5: ISO PMID:15931388
- Bmpr1a: ISO PMID:19324947
- Bmpr1b: ISO PMID:19324947
- Bmpr2: IMP PMID:18663089; ISO from CTD PMID:11590841; ISO PMID:15775752; 6 more | disease progression, ISO PMID:19785764 | treatment, ISO PMID:21737550
- Brd4: ISO from CTD PMID:26224795
- Ca9: ISO from CTD PMID:20110409
- Calca: ISO from CTD PMID:1357980
- Casr: ISO PMID:22730443
- Cav1: ISO PMID:15353500; ISO PMID:17470567 | treatment, ISO PMID:23538027
- Cavin1: IAGP from MouseDO
- Cbln2: ISO from CTD PMID:23502781
- Ccl1: ISO from CTD PMID:22507635
- Ccl2: ISO from CTD PMID:15302794; ISO PMID:19087668; ISO PMID:9605182
- Ccl5: ISO PMID:19932032
- Ccn2: ISO PMID:19234054
- Cd209a: ISO PMID:17107989
- Cd28: ISO PMID:19075187
- Cd40 (CD40 antigen): treatment, ISO PMID:25998782
- Cd40lg: ISO from CTD PMID:15302794; ISO PMID:25998782
- Cd86: ISO PMID:19693657
- Cdh5: ISO PMID:25593290
- Cdkn1a: treatment, IEP PMID:24334871; IMP PMID:24334871; ISO PMID:24412385
- Cdkn1b: treatment, ISO PMID:22383500
- Clu: ISO PMID:25069740
- Col1a1: treatment, ISO PMID:25867313
- Col4a1 (collagen, type IV, alpha 1): treatment, ISO PMID:25867313
- Crp: ISO PMID:22333502
- Csf3: ISO PMID:12524378 | treatment, ISO PMID:17186992
- Ctnnd1: treatment, ISO PMID:25593290
- Cx3cl1: ISO PMID:18630689; ISO PMID:19948918; ISO PMID:20869263
- Cx3cr1: ISO PMID:16584113; ISO PMID:17182651
- Cxcl15: ISO from CTD PMID:15302794
- Cxcr4: treatment, ISO PMID:21294880
- Cyba (cytochrome b-245, alpha polypeptide): IEP PMID:18952568; ISO PMID:18424632
- Cybb: IMP PMID:18952568 | treatment, ISO PMID:18424632
- Cyp1a1: ISO PMID:28956952
- Cyp2j6: ISO PMID:20118222
- Cyp2j9 (cytochrome P450, family 2, subfamily j, polypeptide 9): ISO PMID:20118222
- Cysltr1: treatment, ISO PMID:12910720
- Dhps: ameliorates, ISO PMID:38261723
- Dll4: IMP PMID:34739767
- Dohh: ISO PMID:38261723
- Ece1: ISO PMID:18767389
- Edn1 (endothelin 1): IEP PMID:20562228; ISO from CTD PMID:12391278; ISO PMID:20498147; 2 more
- Edn2: ISO PMID:10598486
- Ednra: ISO PMID:15243299; ISO PMID:18506008; ISO PMID:20531217; 1 more
- Ednrb: ISO PMID:15243299; ISO from CTD PMID:15927975; ISO PMID:18091567; 1 more
- Egfr: IMP PMID:12896876; ISO PMID:21492463
- Egr1: IEP PMID:18599502; IMP PMID:20889906; ISO PMID:20023177; 2 more
- Eif2ak4: ISO from CTD PMID:24292273
- Eif5a: ISO PMID:38261723
- Eng: IMP PMID:20042709
- Epas1: ISO PMID:16215633; ISO PMID:18650473
- Ephx2: ISO PMID:19226702
- Epo: treatment, ISO PMID:22559233
- Esr1: ISO PMID:20081107
- Esr2: ISO PMID:21700911
- F5: ISO PMID:20182352
- Fbln5: ISO from CTD PMID:12189163
- Fgf2: ISO PMID:19197140
- Fgfr1 (fibroblast growth factor receptor 1): ISO PMID:19197140
- Foxo1: ISO from CTD PMID:27663689
- Gata4: ISO PMID:21059997
- Gata6: IMP PMID:23583651; ISO PMID:19842842; ISO PMID:23583651
- Gba1: ISO from CTD PMID:12359135
- Gdf2: ISO from CTD PMID:26801773
- Gja1: ISO PMID:21414209 | treatment, ISO PMID:23321332
- Has1 (hyaluronan synthase 1): ISO PMID:19915162
- Has2: ISO PMID:19915162
- Has3: ISO PMID:19915162
- Hdac1 (histone deacetylase 1): ISO PMID:22711276
- Hdac2: ISO PMID:22711276
- Hdac3: ISO PMID:22711276
- Hdac4: ISO PMID:22711276
- Hdac5: ISO PMID:22711276
- Hey1: IEP PMID:34739767
- Hif1a: ISO PMID:16215633; ISO PMID:17213961; ISO from CTD PMID:20110409
- Hif3a: ISO PMID:16215633
- Hk1: ISO PMID:25767292
- Hmgb1: treatment, ISO PMID:25032709
- Hmgcr: ISO PMID:12750068
- Hmox1: IMP PMID:20957739; ISO PMID:14970910; ISO PMID:19409105; 1 more
- Hp: ISO PMID:19023114; ISO PMID:19703762; ISO PMID:2043024 | treatment, ISO PMID:25656991
- Hpgd: ISO PMID:24657469
- Htr1b: ameliorates, IMP PMID:28473438
- Htr2b: ISO from CTD PMID:14659797
- Hyal1: ISO PMID:19915162
- Hyal2: ISO PMID:19915162
- Icam1 (intercellular adhesion molecule 1): ISO PMID:21034646
- Id1: ISO PMID:20522807
- Ifngr1: ISO PMID:20808962
- Il10: disease progression, ISO PMID:20713898
- Il13: ISO PMID:19799786; ISO PMID:21425123
- Il13ra1: IMP PMID:20671265; ISO PMID:20808962
- Il13ra2: ISO PMID:20522789
- Il18: IMP PMID:17400729
- Il1b: ISO PMID:20713898; ISO PMID:20808962
- Il1rl1 (interleukin 1 receptor-like 1): ISO PMID:29921553
- Il1rn: ISO PMID:7946395
- Il23r: ISO PMID:19918037
- Il33: ISO PMID:29921553
- Il4: IMP PMID:20889544
- Il6: ISO PMID:20693255 | ameliorates, ISO PMID:38602915 | disease progression, ISO PMID:20713898
- Kcna5 (potassium voltage-gated channel, shaker-related subfamily, member 5): ISO PMID:17267549; ISO PMID:17596340; ISO PMID:20303989; 1 more
- Kcnk3: ISO from CTD PMID:30365877 | severity, ISO PMID:31347976
- Kcnma1: ISO from CTD PMID:28090300
- Kdm5b: IEP PMID:30172777
- Lcn2: ISO PMID:25076856
- Lepr: ISO from CTD PMID:30689673
- Lox: ISO from CTD PMID:24614111
- Mapk1: treatment, ISO PMID:25907942
- Mapk3: treatment, ISO PMID:25907942
- Mb: disease progression, ISO PMID:23142560
- Mfn1: ISO PMID:27422986
- Mif: ISO PMID:18618071
- Mir125a: treatment, ISO PMID:29700287
- Mir145a: ISO PMID:35369850
- Mir204 (microRNA 204): ISO from CTD PMID:26224795
- Mir21a: ISO PMID:32402408
- Mir223: ISO PMID:26084306 | treatment, ISO PMID:26084306; ISO PMID:30246291; ISO PMID:30507047
- Mmp1a: ISO PMID:23087098
- Mmp1b: ISO PMID:23087098
- Mmp9: ISO PMID:16867026; ISO PMID:17133179; ISO PMID:21063214; 1 more | severity, ISO PMID:18355767
- Mtor: ISO PMID:23470622
- Myc: treatment, ISO PMID:22306243
- Nampt: IEP PMID:28202489; ISO PMID:28202489 | susceptibility, IMP PMID:28202489
- Nfatc2 (nuclear factor of activated T cells, cytoplasmic, calcineurin dependent 2): ISO PMID:17596340; ISO from CTD PMID:27522126
- Nos2: IMP PMID:11104748; ISO PMID:16456243; ISO PMID:16813666; 1 more | onset, ISO PMID:16113050
- Nos3 (nitric oxide synthase 3, endothelial cell): IEP PMID:11686901; IMP PMID:19487814; ISO PMID:17065228; 7 more | susceptibility, ISO PMID:25699607 | treatment, ISO PMID:29151278
- Notch1: ameliorates, IDA PMID:34739767
- Nox1: IMP PMID:24233492; ISO PMID:23706097 | ameliorates, ISO PMID:24233492 | treatment, ISO PMID:27401289
- Nox4: IEP PMID:18952568
- Nppa: ISO PMID:2136863
- Nppb: ISO PMID:16936438; ISO from CTD PMID:20408845 | severity, ISO PMID:16893710
- Pde3a: ISO PMID:12466227
- Pde5a (phosphodiesterase 5A, cGMP-specific): ISO PMID:19881228
- Pdgfa: ISO PMID:8447423
- Pdgfb (platelet derived growth factor subunit B): IMP PMID:22523431; ISO PMID:21819559; ISO PMID:8447423
- Pdia3: ISO PMID:23315792
- Pecam1: treatment, ISO PMID:22559233
- Pgf: ISO PMID:20040765; ISO PMID:20195855
- Prkg1: ISO from CTD PMID:21351102
- Ptgdr: ISO PMID:31917615 | ameliorates, ISO PMID:31917615
- Ptgis: ISO PMID:32673988 | susceptibility, ISO PMID:10359560 | treatment, ISO PMID:12019369; ISO PMID:15684702
- Ptgs2: IMP PMID:19577709; ISO PMID:18542928
- Ptk2: ISO PMID:16244766
- Ramp2 (receptor (calcitonin) activity modifying protein 2): ISO PMID:17437045
- Rela: IEP PMID:30172777; ISO PMID:17934115
- Retnla: EXP from CTD PMID:20582166
- Rhoa: ISO PMID:16322374; ISO PMID:18091588
- Ryr1: ISO PMID:24692174
- Ryr2: ISO PMID:22962011
- Ryr3: ISO PMID:24692174
- Serpine1: ISO PMID:18337154; ISO PMID:20300292 | treatment, ISO PMID:27115515
- Slc1a5: ISO PMID:23794090
- Slc2a4: ISO PMID:19043358
- Slc31a1: ISO from CTD PMID:24614111
- Slc6a4: IMP PMID:19736308; ISO PMID:11259539; ISO PMID:18074800; 4 more | onset, ISO PMID:16339917 | severity, ISO PMID:19556740
- Slc8a1: ISO PMID:17192285
- Smad1: ISO PMID:17347486; ISO PMID:18367643
- Smad4: ISO PMID:17347486; ISO PMID:18367643
- Smad6 (SMAD family member 6): ISO PMID:17347486
- Smad7: ISO PMID:17347486
- Smad9: ISO PMID:17347486
- Smpd3 (sphingomyelin phosphodiesterase 3, neutral): treatment, ISO PMID:19088082
- Sod2: ISO from CTD PMID:20110409
- Sox17: ISO PMID:36913491
- Stat3: severity, ISO PMID:38602915
- Tac1: ISO PMID:12662901
- Tacr1: ISO PMID:12662901
- Tacr2: ISO PMID:12662901
- Tek (TEK receptor tyrosine kinase): ISO PMID:16917117
- Tert: ISO PMID:24376652 | treatment, ISO PMID:24376652
- Tgfa (transforming growth factor alpha): ISO from CTD PMID:18424623
- Tgfb1: ISO PMID:19324949 | onset, ISO PMID:18496036
- Tgfbr1: ISO PMID:18202349
- Tgfbr2: ISO PMID:17392319
- Thbd: ISO PMID:16784493
- Thpo: ISO PMID:12487786
- Tlr4: IMP PMID:20205596
- Tnc: ISO PMID:15879421; ISO PMID:16782755; ISO PMID:20528622 | severity, ISO PMID:19288153
- Tnf (tumor necrosis factor): IMP PMID:12391106; ISO PMID:16899829; ISO from CTD PMID:2518282; 1 more
- Top2a: ISO PMID:32886110 | disease progression, ISO PMID:38890390
- Tph1: ISO from CTD PMID:18506000 | severity, IMP PMID:17675372
- Tph2: severity, IAGP PMID:17675372
- Trp53: treatment, IMP PMID:24334871
- Trp53bp1: ISO PMID:24270264
- Trpc3: ISO PMID:15358862
- Trpc6: ISO PMID:15358862
- Trpv4: ISO PMID:22962011
- Twist1: treatment, ISO PMID:25593290
- Uts2: ISO PMID:15042392
- Vcam1: ISO PMID:17934115
- Vegfa: IEP PMID:30172777
- Vegfb: ISO PMID:12547729
- Vim: ISO PMID:25593290
- Vip: IMP PMID:22140628
- Vwf: ISO PMID:14507115

Shown not to apply (1):
- Slc6a4 : no association, ISO PMID:16399993

Further genes annotated to more specific terms (102):
Ptgdr2, Rarb, Gc, Got1, Fgf10, Hsp90aa1, Gucy1a1, H19, Commd8, Pcna, Hesx1, Got2, Bmp7, Pparg, Mir200a, Ptger2, Sms, Foxf1, Pdcd4, Cp, Mir221, Cdk1, Tmem70, Fbxo32, Fis1,
Erg, Axin2, Mir675, Mir17, Phf6, Gpx3, Itga5, Ctss, Pik3ca, Trim63, Hspa1b, Fto, Sbds, Cdh2, Adora2a, Topbp1, Tmem63b, Rfc1, Ifng, Mir23a, Igf1r, Selenop, Stra6, Tyr, Trpc4,
Ahsp, Hbb-b1, Nog, Mir143, Ddit3, Dnm1l, Igf1, Map3k7, G6pc3, Impa1, Eif2ak2, Abcc8, Notch3, Ptgir, Atp13a3, Il2, Vars2, Nnmt, Creb1, Fgfr2, Hspa1a, Sars2, Aplnr, Cps1, Mfn2,
Kmt2a, G6pdx, Tnfrsf12a, Kcnh2, Phip, Ptprd, Pex1, Atf4, Egln1, Pten, Fhit, Notch2, Itgam, Slc39a12, Egln3, Capns1, C1qtnf7, Eif2ak3, Fbln2, Ddah1, Tbx4, Mir140, Kcnn4, Park7, Tnfsf4,
Tpx2, Sod3
